Transcription factor: ZBED3 (zinc finger BED-type containing 3)
Species: Homo sapiens
Database: ChEA3 tissue library, all tissues
Content: genes co-expressed with the factor in samples of this tissue

Co-expressed genes (300):
PSMA6P4, ARSH, RP11-160N1.11, RP11-15E1.6, OR2T3, HMGB1P25, SPATA31D4, SPAG11A, AC007875.2, SF3A3P2, KRT8P8, AC109815.2, RP11-433O3.1, RP11-83M16.4, LSM3P2, ZNF702P, ENPP7P11, LIPT2, PANX3, CCDC144BP, CCDC162P, FAM217A, RP11-747H12.7, RP11-261B23.2, VPS26AP1,
STPG2, AGMO, RP5-1115A15.2, OPRM1, SPINK13, BRS3, CCDC144CP, RD3L, SSX6P, PIWIL1, RP11-2H8.4, RP11-757C15.4, MROH3P, SECISBP2, PCF11, CTD-2552B11.3, GOLGA2P5, EIF5A2, RP3-461F17.1, ACER2, AMD1P2, RNF186, CGB2, FAM204A, MYO1H,
CTD-2033D24.2, RPL23P4, KRT8P2, RPS7P6, RP4-730K3.3, RP11-324H7.1, RP11-574M7.2, CNIH3, PPP1R2P6, PAX9, RP4-597J3.1, RP11-301G23.1, RP11-83M16.3, RP11-1094M14.8, RP11-325O24.2, LRRC19, CTC-463N11.1, RBP4, METTL16, MRTFA, IPO4, CTBP2P4, RP11-213G2.1, NOTO, TRBV12-5,
YBX1P6, RP11-347C12.12, MYB, UTP3, AC068279.3, RP11-452K20.1, PAICSP3, TKTL1, CD164, AMY2B, PKD1L1, DIS3L2, CERKL, LUZP6, CBX1P3, HHEX, MICOS10P2, F2RL2, EFCC1, C11orf52, RP11-7F17.1, RPS27AP3, FAM25BP, C3orf80, USP32P2,
RPS4X, SPDYE9, PSG8, SPDYE8, GLCCI1, CTC-535M15.1, RP3-469D22.1, FLJ42102, DIO1, RPL3, PUM2, SYPL1, ATP8A2P2, HOXA9, ELMO1, RP11-680E19.1, RP11-347C12.1, BMS1P7, SPDYE11, TARBP1, RPL5, TNN, RP11-19G24.2, MAP7, SETP17,
RPSAP47, RP11-644F5.15, HSD17B2, POLR1HASP, THRB, MCRIP2P1, PRSS57, ARMC5, CATSPERE, ABCC8, RPS2, CD34, ZNF603P, RPSAP75, SPNS2, SLC25A53, PLGLB1, ZNF471, RCOR3, RRAGD, INSL6, STS, CFAP20DC, TRABD2B, YPEL4,
RHEX, AC090945.1, TPT1, KIFC3, RP5-1047A19.6, FOXO1, MACROH2A1, ABHD14B, PDX1, RHOH, AC004980.7, MLNR, FAM27D1, IAPP, BAHCC1, FOXP1, METTL3, TGFBRAP1, RPS6, SMARCD1, PIGG, CDK6, SMG1P4, ZNF890P, PRKG2,
MT-ND4, FDPSP3, DNPEP, RNF220, ZMIZ1, MSI2, PLAGL1, EGLN1, LYSMD2, PFKFB2, GOLGA8CP, HGSNAT, VLDLR, RP11-974F13.1, CYP4A22, RP11-286H14.4, FAM228B, DEPDC1B, RPSAP54, TRIM4, PRDX2P4, ARMH1, ERG, CDH20, PHB1P6,
ROCK1P1, EEF1G, PCBP2, NPW, AC008914.1, REPIN1, RP11-340E6.1, RP11-101B14.1, ATN1, ANKFN1, FRG2DP, CDH7, RNFT1P3, CTDNEP1, RP11-554D14.2, RP11-1079K10.1, HORMAD2, BEST3, BSPRY, PABPC1, NOP53, HOXA10, EFCAB3, NFIC, CEBPA,
HADH, OR7E111P, DCP1A, PATE2, LRRC75A, CHST14, RPSAP9, CTD-2514C3.1, SLC2A9, ACACB, ADH1B, PAQR8, FTOP1, PLET1, B4GALT6, HNRNPUL1, EIF1AX, ASB9, EMID1, CYP4F2, TNS2, RPRD2, BAHD1, PDE11A, GNAS,
ST8SIA6, SPIN1, ZNF705A, OR10AA1P, FNBP4, RUNX1, PPM1H, MCM3AP, RPL32P26, KCTD3, NBPF13P, GLI4, ACSM2B, LPCAT2, SCN2A, AC010150.1, RCCD1, MAGEB1, ZNF548, FAM30B, CUX1, AGXT2, PRKACB, B4GALNT2, RP11-713H12.2,
HOXA3, NPR3, PNPLA2, CYYR1, LARP1, RP11-106M3.2, ZNF639, HLF, FAM117A, MST1, RP11-885B4.2, CCDC149, MCCC2, BTBD2, ME3, SMARCA4, ITGA9, JMJD8, ZBTB45, SELENON, CCR9, ADAMTS16, ALAD, GOLGA8J, PROM1
